Disease: primary ciliary dyskinesia 17
Species: Xenopus laevis
Database: Alliance of Genome Resources disease annotations
Description: A primary ciliary dyskinesia that is characterized by autosomal recessive inheritance with inner and outer dynein arm defect, early infantile onset of respiratory distress, and variable occurence of laterality defects and has material basis in homozygous mutation in the CCDC103 gene on chromosome 17q21.
Identifier: DOID:0110621
Synonyms: CILD17; primary ciliary dyskinesia 17, with or without situs inversus
Parent terms: is a primary ciliary dyskinesia
Evidence codes: IEA electronic annotation

Associated genes (1):
- dnaaf19.L (dynein axonemal assembly factor 19 L homeolog): implicated via orthology, IEA based on DNAAF19 (Hsa)
